Organism: Saccharomyces cerevisiae S288C
Source: Saccharomyces Genome Database phenotype annotations

Genes whose perturbation gives this phenotype (1):
- YHC3 (amino acid transporter YHC3): null, classical genetics, slow death rate and decreased overall death relative to wt after 200 min. in menadione PMID:17475770

Phenotype: cell death: decreased (menadione)
Parent terms: is a cell death: decreased
